Organism: Danio rerio
Source: FishEnrichr library Phenotype GeneRIF Predicted zscore
Set type: genes predicted for the term from their co-expression with genes already linked to it

Genes (93):
- pes1 (pescadillo ribosomal biogenesis factor 1)
- efemp2a (EGF-like fibulin extracellular matrix protein 2a)
- nog1 (noggin 1)
- ism1 (isthmin 1)
- krt8 (keratin 8)
- fgfr2 (fibroblast growth factor receptor 2)
- dlc (deltaC)
- ewsr1a (EWS RNA binding protein 1a)
- akt2 (AKT serine/threonine kinase 2)
- smo (smoothened, frizzled class receptor)
- cdh2 (cadherin 2, type 1, N-cadherin (neuronal))
- creb3l2 (cAMP responsive element binding protein 3 like 2)
- mmp15b (matrix metallopeptidase 15b)
- lrp5 (low density lipoprotein receptor-related protein 5)
- gpc4 (glypican 4)
- lamb1a (laminin subunit beta 1a)
- cemip2 (cell migration inducing hyaluronidase 2)
- cxcl12b (C-X-C motif chemokine ligand 12b)
- dld (deltaD)
- hoxd4a (homeobox D4a)
- meis3 (myeloid ecotropic viral integration site 3)
- alcamb (activated leukocyte cell adhesion molecule b)
- dusp6 (dual specificity phosphatase 6)
- pard6gb (par-6 family cell polarity regulator gamma b)
- sulf1 (sulfatase 1)
- ybx1 (Y box binding protein 1)
- cdx4 (caudal type homeobox 4)
- hes3 (hes family bHLH transcription factor 3)
- ephb4a (eph receptor B4a)
- igf2bp1 (insulin like growth factor 2 mRNA binding protein 1)
- fzd2 (frizzled class receptor 2)
- efnb2b (ephrin B2b)
- olig4 (oligodendrocyte transcription factor 4)
- angptl2b (angiopoietin like 2b)
- dag1 (dystroglycan 1)
- her8a (hairy-related 8a)
- fgfr1a (fibroblast growth factor receptor 1a)
- gli1 (GLI family zinc finger 1)
- lfng (LFNG O-fucosylpeptide 3-beta-N-acetylglucosaminyltransferase)
- gli2a (GLI family zinc finger 2a)
- cyp2aa9 (cytochrome P450, family 2, subfamily AA, polypeptide 9)
- hoxb1a (homeobox B1a)
- ackr3b (atypical chemokine receptor 3b)
- zeb1b (zinc finger E-box binding homeobox 1b)
- col4a6 (collagen, type IV, alpha 6)
- vclb (vinculin b)
- meis1b (Meis homeobox 1 b)
- msgn1 (mesogenin 1)
- rax (retina and anterior neural fold homeobox)
- myf5 (myogenic factor 5)
- hoxc9a (homeobox C9a)
- cers2b (ceramide synthase 2b)
- dlx3b (distal-less homeobox 3b)
- sec31a (SEC31 homolog A, COPII coat complex component)
- gli2b (GLI family zinc finger 2b)
- cldn5a (claudin 5a)
- frem1b (Fras1 related extracellular matrix 1b)
- wls (Wnt ligand secretion mediator)
- fras1 (Fraser extracellular matrix complex subunit 1)
- notch3 (notch receptor 3)
- fbn3 (fibrillin 3)
- csad (cysteine sulfinic acid decarboxylase)
- yap1 (Yes1 associated transcriptional regulator)
- jam3b (junctional adhesion molecule 3b)
- ptch2 (patched 2)
- amotl2a (angiomotin like 2a)
- cdkn1ca (cyclin dependent kinase inhibitor 1Ca)
- foxc1a (forkhead box C1a)
- lama5 (laminin subunit alpha 5)
- plod1a (procollagen-lysine, 2-oxoglutarate 5-dioxygenase 1a)
- serpinh1b (serpin peptidase inhibitor, clade H (heat shock protein 47), member 1b)
- vangl2 (VANGL planar cell polarity protein 2)
- boc (BOC cell adhesion associated, oncogene regulated)
- meox1 (mesenchyme homeobox 1)
- hmcn2 (hemicentin 2)
- mdka (midkine a)
- dla (deltaA)
- neurog1 (neurogenin 1)
- fzd7a (frizzled class receptor 7a)
- zbtb16a (zinc finger and BTB domain containing 16a)
- nkx2.7 (NK2 transcription factor related 7)
- col18a1a (collagen type XVIII alpha 1 chain a)
- net1 (neuroepithelial cell transforming 1)
- nrarpa (NOTCH regulated ankyrin repeat protein a)
- cdon (cell adhesion associated, oncogene regulated)
- lama1 (laminin subunit alpha 1)
- ajuba (ajuba LIM protein)
- wnt5b (wingless-type MMTV integration site family, member 5b)
- greb1 (growth regulating estrogen receptor binding 1)
- ephb4b (eph receptor B4b)
- nr2e1 (nuclear receptor subfamily 2, group E, member 1)
- arf1 (ARF GTPase 1)
- fgf3 (fibroblast growth factor 3)

Gene list: rhombomere 6 development
